Organism: Homo sapiens
Source: Enrichr library Rare Diseases GeneRIF ARCHS4 Predictions
Set type: genes associated with a disease
Resource: https://www.ncbi.nlm.nih.gov/gene/about-generif

Genes (200):
H6PD, SERPIND1, CFHR1, GCKR, APOF, SLC25A47, TMEM176A, APOA5, HAO2, C8A, AGXT2, HYAL1, ACSM2A, MST1, CFB, C1S, C9, ITIH1, AKR1C4, ORM1, HPR, AMDHD1, BHMT2, APOC1, HPX,
IGFALS, ITIH2, C5, ITIH4, MAOB, HAO1, MTND4P20, CYP2B6, TM4SF5, GLYAT, RBP5, ADH1B, ABCB4, CYP4A11, C3, C8B, OTC, SLC28A1, C3P1, F5, SLCO1B1, APOC4-APOC2, HPN, CYP4A22, GYS2,
SERPINF2, C4B_2, DPYS, AMBP, CFHR5, G6PC1, TMPRSS6, TF, F7, SLC10A1, C1RL, SERPINA7, ADH1A, RP4-608O15.3, RBP4, APCS, ANGPTL3, HSD17B6, NR1I2, APOC4, SLC38A3, SERPINA3, CPN1, PGLYRP2, ALB,
F9, HABP2, ALDH4A1, PLGLB2, SERPINA10, MAT1A, ASGR1, MLXIPL, CYP2C9, HGFAC, C6, AGT, FCN2, F11, PROC, SERPINA1, GLYCTK, PIPOX, CPN2, FGA, ASGR2, ABCB11, FTCD, KNG1, C4BPA,
GBP7, ARG1, SERPING1, ACOX2, SLC22A7, APOH, CYP2A6, SLC2A2, HGD, SARDH, F13B, CYP8B1, PRODH2, APOC2, ORM2, SLC22A1, UGT2B4, GLYATL1, ABCG8, ASL, SAA4, A1BG, UGT2B10, ANG, AZGP1P1,
POR, RARRES2, F2, FMO3, UROC1, UGT2B7, RP5-966M1.6, FGB, RGN, C8G, FGL1, BHMT, SERPINC1, MBL2, UGT1A4, CFHR4, FGG, ADH6, TDO2, PON1, FMO5, INHBC, CYP2E1, C4B, PAH,
VTN, LRG1, C1R, SEC16B, CES1, GJB1, MST1P2, BAAT, HP, ACOT12, APOC3, CYP4F2, CFH, SDS, CYP3A7, SERPINA11, GCGR, MASP2, HPD, LPA, CFHR3, PLG, CFI, HRG, SERPINA4,
CPB2, AOX1, AGXT, CYP2D6, ADH1C, ABCC6, HAAO, FCN3, ACSM2B, TAT, ACSM5, CYP2C8, CFHR2, ABCG5, FETUB, TFR2, C2, SLC22A10, UGT2B15, GNMT, ITIH3, EPHX1, ADH4, AFM, OAF

Set: Acquired angioedema
